Organism: Homo sapiens
Source: Probes & Drugs

Targets (6):
- RAB9A (RAB9A, member RAS oncogene family): biochemical pActivity 6.15
- SENP7 (SUMO specific peptidase 7): biochemical pActivity 5.35
- CASP3 (caspase 3): biochemical pActivity 4.74
- SENP6 (SUMO specific peptidase 6): biochemical pActivity 5.24
- KDM4E (lysine demethylase 4E): biochemical pActivity 4.45
- NPC1 (NPC intracellular cholesterol transporter 1): biochemical pActivity 5.9

Compound: PD227573
